Gene list: positive regulation of protein sumoylation
Species: Homo sapiens
Database: Harmonizome dataset GO Biological Process Annotations 2023
Description: Any process that activates or increases the frequency, rate or extent of the addition of SUMO groups to a protein. (Gene Ontology, GO_0033235)
Link: http://amigo.geneontology.org/amigo/term/GO_0033235
Set type: biological process
Association: gene-biological process associations from curated gene annotations
Measurement: association by literature curation

Genes (10):
GNL3 HDAC4 MUL1 PIAS1 PIAS3 PIAS4 RASD2 RWDD3 SAE1 UBA2
